Organism: Schizosaccharomyces pombe
Source: Gene Ontology annotations
Aspect: molecular function
Evidence codes: IEA electronic annotation

Genes annotated directly (2):
- fap1 (L-pipecolate oxidase): enables, IEA
- fap2 (L-saccharopine oxidase): enables, IEA

GO term: oxidoreductase activity, acting on the CH-NH group of donors, oxygen as acceptor
Catalysis of an oxidation-reduction (redox) reaction in which a CH-NH group acts as a hydrogen or electron donor and reduces oxygen.
Identifier: GO:0016647
Parent terms: is a oxidoreductase activity, acting on the CH-NH group of donors
Child terms with annotated genes: L-pipecolate oxidase activity (1); saccharopine oxidase activity (1)
